Factor: Ubqn (Ubiquilin)
Species: Drosophila melanogaster
Database: ChIP-Atlas target genes
Method: ChIP-seq peaks within 1 kb of the transcription start site, averaged over public experiments; at most 1,000 genes are listed

Genes ranked by mean peak score (1000):
ORY, tun, CG8249, Pde8, Hsp70Ba, CG13917, GstE12, mura, elB, ftz-f1, Nepl8, shot, Reg-5, CG43711, Hnf4, Glyp, CG4259, CG12768, Drat, Ten-m, bun, moody, CG1146, Ssl1, Chro,
wrd, mthl5, CG4267, CG1090, CG18011, lolal, mub, dome, Ubqn, CG5757, CG5098, Rgl, CG9932, fz, IP3K1, sowah, Pkn, fng, ps, Mrp4, dve, lola, Pdk1, E23, CG31522,
Hsp110, larp, yuri, scyl, tsh, Lac, glob1, CG12730, CG12290, Hsp70Bc, CG14253, CG7737, mtd, M7BP, smp-30, jvl, Thor, Mettl3, KrT95D, Sox14, RpL7-like, JhI-21, CG34164, Hexo2, by,
Syp, Best1, CG31145, Gdap2, CG12581, CG3961, unc-5, Sfp26Ad, Gpdh1, RabGGTa, trol, CG43658, Sesn, CG46429, noc, Pvf1, Fmo-2, clu, Msp300, yin, CG2930, omd, flfl, cora, MFS10,
ttk, CG43051, dnc, Myc, apt, aralar1, Gadd45, CG17698, msi, Trf2, Naprt, CG3939, osa, Hsp70Bbb, Ntan1, cnc, mRpS10, ITP, CG34316, Art3, grp, Mct1, CG14053, shn, sd,
CIA30, CG7601, jim, Hsp70Bb, Hers, Fbl6, Nt5b, CG14100, CG10365, mRpS23, CenG1A, CG6287, CG33170, CG33169, ush, shep, Aldh, JYalpha, wit, TM4SF, Zw, CG11883, Treh, ptc, Hmbs,
CG2211, fz2, Raf, Larp4B, Nadk1a, brat, PNPase, Gprk2, raskol, Gbs-70E, CG5541, Dscam1, CG6791, for, Tret1-1, CG4733, Ssdp, CG7985, CG6656, Mes2, KP78b, KP78a, Fatp3, dsx, CG9663,
Eip74EF, Hr3, CG46321, brk, InR, CG10165, cpo, TER94, pum, PCB, sgg, mor, Nepl20, Nepl19, Hel89B, Dad, rdx, Ugt302C1, Tet, imd, Dp1, Mec2, ph-p, AnxB10, RhoL,
cwo, Rtnl1, ced-6, rgn, whd, CHES-1-like, Tlk, mrt, tapas, l(1)G0469, Prp16, Traf4, Hsp22, CG4456, CAP, RanBPM, Pi3K92E, be, mtgo, Chc, capu, CG2747, 18w, GEFmeso, CG42697,
Pdp1, Jupiter, Dpit47, Adf1, soti, CG13506, Atg1, rhea, FER, mrj, trbl, pes, Moe, Pka-R2, CG18549, CG12128, tai, CycE, wech, srp, Men, Mef2, kay, woc, superdeath,
Alg13, C1GalTA, mbl, CG13907, sima, rdog, jtb, NFAT, gem, CG46319, Pax, CG13085, Alp12, mam, Gyc76C, CG42637, alpha-Est10, tna, SERCA, Pcyt1, CG32313, Adk3, Vti1b, Vha100-2, CG17896,
CG17778, Ac76E, Rad51D, CG8046, CG4297, Prps, CG32115, fs(1)h, Gpo1, Atpalpha, Ptp10D, CG42324, CG32267, CG14971, wun, bnl, Pgk, Dh44-R2, Bacc, prage, ckn, Pino, Cad96Ca, CG13654, Tm1,
Naglu, HmgD, wnd, MP1, CG6785, sqz, CG31612, Act5C, PRL-1, CG46309, wake, spi, CrebA, sbb, neur, Fmr1, fray, CG7694, skd, SsRbeta, Rgk1, Pgm1, Hsp70Ab, Hsp70Aa, tws,
CG17834, nrv1, gpp, Lk6, CG7632, CG11309, Btk, msps, Rab35, peo, CG12744, nebu, CG10433, Spn42Da, CG8204, Alh, Orct2, dap, Indy, tara, raw, CG5953, bai, Ythdf, Tl,
CG13252, lbm, CG32369, tacc, pnt, Mob2, Maf1, eIF1A, Vps39, alc, CG8788, CG44286, Dgk, sea, Pcif1, lace, Trl, CG42507, SLIRP2, Mkk4, olf413, elav, eIF2Bbeta, Ugalt, stl,
aop, CycB, SLC5A11, CG8419, fru, how, Karl, out, nub, ben, Dora, CG9399, CG6126, CG31287, IntS14, CG5080, tou, gish, NAT1, E(spl)m3-HLH, CG6966, rno, mri, emp, bves,
Stt3A, CG3829, upd3, GstT4, Chsy, Phyhd1, AdamTS-A, CG3638, CG3164, emc, aru, CG11899, Mbs, Rcd2, edl, CG12643, chif, Hsp26, trx, UbcE2H, Mkp3, PolE1, Trx2, msn, Septin4,
Ptpmeg2, Gbs-76A, CG4822, CG4678, CG4496, HisT, CG45218, gce, Galphaf, kis, CG31431, CG31174, Abca3, SNF4Agamma, CG14502, hwt, alpha-Man-IIb, pico, Rme-8, Nup205, CG31729, Dyrk2, CG13204, p38a, CG6178,
Sqor, sesB, fbp, Tsp42Ef, MFS18, Hr39, CG8372, CG8360, CG8353, CG31626, GLS, CG2924, p38b, mars, heix, gro, grass, drk, REPTOR, CG9008, CG17328, kuz, cu, vir-1, cic,
Rac2, Fbw5, CG9147, peg, CG1827, CG18135, CG13893, step, Polr2H, CG1416, CG11247, THADA, CG32425, inv, E2f1, nudC, CG9674, CG12054, spri, simj, caps, Nost, Hdc, CG10527, Irk1,
CG46310, numb, Sik3, Dgp-1, Tob, NSD, Glut4EF, BOD1, Sur-8, Vha68-2, pdm3, mtTFB1, a, Pyroxd1, Ccdc56, CG8306, Dpm3, CG11658, CG10747, Orai, Sema1a, Piezo, Acbp1, CG12896, CG15399,
puc, ebd1, stwl, egh, Vha13, RhoGAP19D, Nup58, CG6293, CG3919, CG1812, CG11050, Desat1, Tcs5, CHMP2B, chic, CG17544, CG14450, CG11367, tud, ctrip, unc, sprt, pdgy, lbe, eIF4E1,
Cka, CG5254, CG15445, CG10660, Akap200, pAbp, CG3808, CG13631, Sarm, pigs, crol, beta-Man, Pp2B-14D, MFS14, Adss, Vha16-1, Fkbp14, Dif, CG46395, Eip63E, Dsp1, Dhit, CG9921, CG30349, Rdh1,
CCT8, RpL18A, MESR4, CG8034, Src64B, tkv, santa-maria, amon, CG31705, CG1907, chinmo, amn, egr, CG9743, CG34112, CheB38c, CG9331, mspo, miple2, Tdg, Pur-alpha, Pld, CG7841, CG32813, foxo,
CNBP, CG9849, par-1, mei-W68, CG8677, zfh1, RpS30, aay, Flo2, Cyp6v1, Cnx99A, CG32590, zormin, spir, msl-1, CG10336, Atg13, Rtca, Cyp310a1, CG4199, CG1888, vib, tank, bdg, Pvf2,
CG12194, CG11655, cbt, CG5535, CG3788, CG4646, CG4630, CG17059, Cox17, CG46467, CG15027, CG17726, RhoGAP18B, Sgsh, Pfrx, Mal-A5, Hph, CG9776, CG14645, par-6, CrebB, CG8188, Bcat, Cortactin, CG46306,
CG13004, AnxB9, fy, emb, cnn, Golgin97, Pu, AOX3, chn, dl, disco, Ilp8, Cph, CG5151, CG3842, PGRP-LC, Sar1, Roc2, Buffy, cher, Mhcl, ec, sut1, slv, Cyt-c-d,
CG31808, eRF1, nej, milt, disco-r, Ip6k, trio, Fer2LCH, Fer1HCH, Elp6, Sfmbt, Oatp74D, Idgf3, Dic1, CG5439, CG43925, Diap1, RnpS1, Hr4, CG7900, Cyp309a1, CG33474, CG11825, CG10565, Gyg,
CG44245, sba, orion, Snoo, Dysb, CG2246, eRF3, eEF1alpha1, HmgZ, ERp60, Atet, rpr, grk, dlt, alpha-Spec, Cdc37, ZnT86D, Exn, Lpin, Gale, Amun, zfh2, udd, osp, nkd,
SteXh:CG42398, Parg, Mnt, Cul4, CG9171, CG8036, CG46385, CG32645, CG42674, CG18622, Tina-1, Sap-r, firl, Sin3A, jar, Sec61gamma, Mmp2, CG12237, Cyt-b5-r, CG17928, mys, anox, Top2, SLIRP1, RpL7,
Ripalpha, CG10026, rost, mip130, Sec24CD, Rbcn-3B, Poxm, Mtl, HDAC6, Gs2, Fen1, Edem1, Dek, CG9114, CG5611, CG3091, CG2765, CG2691, CG17646, CG6325, Ste12DOR, PAN3, Baldspot, CG42327, CG32264,
nclb, GstS1, CG30016, CG30015, Galphai, CG7231, wdb, ogre, RhoGDI, Hacl, Gdh, Eip75B, CG8004, CG15211, RhoGAP92B, Pvr, fry, BNIP3, dock, Dph2, CG3862, CG17065, CG14860, Usp30, Sfxn1-3,
CG16721, Glo1, CG4098, mlt, CG6424, CG46315, CG33144, Acsl, vri, sm, l(3)80Fg, dbr, ash2, Tollo, Ten-a, Sp212, RpL38, RhoGAPp190, Naam, HisRS, Flo1, CG3548, CG30466, CG10132, Bx,
ATPsynF, dco, wapl, tefu, Hsc70-4, D2hgdh, blot, Got2, Hipk, Cypl, scb, CG7029, dally, NUCB1, MsrA, CAHbeta, fax, Vps2, Exo84, chas, l(3)73Ah, Ir60e, Capr, CG32163, CG1635,
CG13585, spz, Muc30E, CG5946, CG10543, prod, mamo, mal, Ppcs, CG9175, CG5273, CG11710, Ankle2, pre-mod(mdg4)-Y, pre-mod(mdg4)-X, pre-mod(mdg4)-W, pre-mod(mdg4)-V, pre-mod(mdg4)-U, pre-mod(mdg4)-E, pre-mod(mdg4)-C, pre-mod(mdg4)-AE, pre-mod(mdg4)-AD, pre-mod(mdg4)-AB, pnut, GstE13,
Glut1, CG5510, Targ2, Targ1, CG10512, alphaCOP, Vps33B, Mer, Fur1, Ctl2, CG13919, pxb, Mekk1, CG6833, Snx27, Galphao, CG12895, Ste:CG33247, Ste:CG33243, Ste:CG33239, Ste:CG33237, Ste:CG33236, Ilp6, CG32486, pod1,
papi, fand, RpL15, Ppa, CG6191, CG6073, CG45088, CG34130, CG31998, CG31038, SMC6, CG6204, aph-1, Snx21, EndoGI, yem, bin3, CG34002, mip40, fabp, Tab2, Hex-A, CG46398, 14-3-3zeta, sol,
hdly, Ubi-p63E, tutl, pkaap, jing, ham, dmpd, deltaCOP, crp, Trp1, Rrp42, Prosbeta1, CG6340, CG31789, CG13096, CG12163, CG10413, Arc2, Ilk, Idgf2, CG5888, Trmt112, Bicra, Pss, CG8635,
Nubp2, CG43074, Svil, Nagk, BtbVII, pyd, IntS6, CG42329, Rtel1, Elp5, CG14692, CG1275, mfas, klar, beta-PheRS, RpL23, RhoGAP71E, Or88a, Nplp2, H, Cyp6a14, CG7988, CG7656, CG7328, CG7183,
CG42240, CG1998, CG1572, CG13531, CG12402, kibra, M6, FASN1, Bdbt, P5CDh1, Nup50, Asap, alpha-Man-Ib, RhoGAP93B, Pdhb, Scsalpha1, CstF64, CG31224, mago, lectin-22C, ago, Tmtc3, Su(dx), shop, rtv
